Organism: Homo sapiens
Source: Enrichr library Virus-Host PPI P-HIPSTer 2020
Set type: human proteins that interact, or are predicted to interact, with a virus or viral protein
Resource: http://phipster.org/

Genes (22):
TARS1, TERF1, VCP, B2M, TERF2, CD8A, ATM, TRIM28, STAT1, NPM1, GRB2, SQSTM1, BRCA1, MDM2, FN1, TK1, APP, ELAVL1, SRC, STAT3, VCAM1, TAP2

Gene list: Human papillomavirus type 96 E1
